Organism: Homo sapiens
Source: Harmonizome dataset GO Biological Process Annotations
Set type: biological process
Association: gene-biological process associations from curated gene annotations
Measurement: association by literature curation

Genes (18):
DUOX2, FGF10, FGF8, FOXE1, HHEX, HOXA3, HOXA5, HOXB3, HOXD3, NKX2-1, NKX2-5, PAX8, SHH, SIX1, SMAD3, TBX1, TG, THRA

Gene list: thyroid gland development
The process whose specific outcome is the progression of the thyroid gland over time, from its formation to the mature structure. The thyroid gland is an endoderm-derived gland that produces thyroid hormone. (Gene Ontology, GO_0030878)
Link: http://amigo.geneontology.org/amigo/term/GO:0030878
